Organism: Gallus gallus
Source: Gene Ontology annotations
Aspect: biological process
Evidence codes: IMP mutant phenotype

Genes annotated directly (1):
- PTK2 (protein tyrosine kinase 2): involved in, IMP PMID:15340073

GO term: positive regulation of protein binding
Any process that activates or increases the frequency, rate or extent of protein binding.
Identifier: GO:0032092
Synonyms: up regulation of protein binding; up-regulation of protein binding; upregulation of protein binding
Parent terms: is a regulation of protein binding; is a positive regulation of binding
